# nog

Organism: Homo sapiens
Source: Harmonizome dataset GeneRIF Biological Term Annotations
Set type: biological term
Association: gene-biological term associations from literature-supported statements describing functions of genes
Measurement: association by literature curation

noggin. The secreted polypeptide, encoded by this gene, binds and inactivates members of the transforming growth factor-beta (TGF-beta) superfamily signaling proteins, such as bone morphogenetic protein-4 (BMP4). By diffusing through extracellular matrices more efficiently than members of the TGF-beta superfamily, this protein may have a principal role in creating morphogenic gradients. The protein appears to have pleiotropic effect, both early in development as well as in later stages. It was originally isolated from Xenopus based on its ability to restore normal dorsal-ventral body axis in embryos that had been artificially ventralized by UV treatment. The results of the mouse knockout of the ortholog suggest that it is involved in numerous developmental processes, such as neural tube fusion and joint formation. Recently, several dominant human NOG mutations in unrelated families with proximal symphalangism (SYM1) and multiple synostoses syndrome (SYNS1) were identified; both SYM1 and SYNS1 have multiple joint fusion as their principal feature, and map to the same region (17q22) as this gene. All of these mutations altered evolutionarily conserved amino acid residues. The amino acid sequence of this human gene is highly homologous to that of Xenopus, rat and mouse. [provided by RefSeq, Jul 2008] (NCBI Entrez Gene Database, 9241)

Genes (5):
ACVR1, AKT1, BMP4, KDM8, NOG
